# thigmotaxis

Organism: Danio rerio
Source: ZFIN single-gene phenotypes, by affected structure or process
Aspect: biological process

The directed movement of an organism along a spatial gradient of mechanical contact with solid surfaces, typically manifested as a preference for maintaining proximity to walls, edges, or boundaries.

Genes whose perturbation gives this phenotype (267):
- abhd12: (process quality) WT + MO2-abhd12 ZDB-PUB-161129-6; (process quality) WT + MO3-abhd12 ZDB-PUB-161129-6
- ache: (disrupted) ache<tm206/tm206> ZDB-PUB-970210-34; (disrupted) ache<tm205/tm205> ZDB-PUB-970210-34; (disrupted) ache<tf222a/tf222a> ZDB-PUB-970210-34; 5 more
- aclya (ATP citrate lyase a): (decreased occurrence) WT + MO1-aclya ZDB-PUB-150908-8
- actc1b: (decreased process quality) WT + MO1-actc1b ZDB-PUB-150502-3; (decreased process quality) WT + MO2-actc1b ZDB-PUB-150502-3
- actn2b: (decreased process quality) AB + MO2-actn2b ZDB-PUB-120125-17
- agap1: (disrupted) TU + MO1-agap1 ZDB-PUB-191110-4
- aldoaa: (decreased process quality) WT + MO1-aldoaa ZDB-PUB-120510-20
- ambra1a: (disrupted) AB + MO1-ambra1a ZDB-PUB-140613-2
- ambra1b (autophagy and beclin 1 regulator 1b): (disrupted) AB + MO1-ambra1b ZDB-PUB-140613-2
- amfra: (decreased occurrence) amfra<re31/re31> ZDB-PUB-230430-37
- ap4s1: (disrupted) AB + MO2-ap4s1 ZDB-PUB-200403-194; (decreased process quality) ap4s1<zf3882/zf3882> (AB) ZDB-PUB-231002-178
- appb: (decreased occurrence) WT + MO5-appb ZDB-PUB-160321-2
- ascc1: (disrupted) WT + MO1-ascc1 ZDB-PUB-160301-4
- atcaya: (decreased occurrence) WT + MO1-atcaya ZDB-PUB-150908-8; (decreased occurrence) WT + MO2-atcaya ZDB-PUB-150908-8
- atl1: (decreased rate) ml3Tg + MO1-atl1 + MO2-atl1 + MO3-atl1 ZDB-PUB-101018-16; (decreased rate) WT + MO1-atl1 + MO2-atl1 + MO3-atl1 ZDB-PUB-101018-16
- atp1a2a: (disrupted) TU + MO1-atp1a2a ZDB-PUB-121102-40
- atp1a3a: (process quality) TU + MO1-atp1a3a ZDB-PUB-130222-21
- atp1a3b: (process quality) TU + MO1-atp1a3b ZDB-PUB-130222-21
- atp2a1: (lacking processual parts regulation of twitch skeletal muscle contraction) WT + MO1-atp2a1 ZDB-PUB-041008-10; (having decreased processual parts relaxation of skeletal muscle) WT + MO1-atp2a1 ZDB-PUB-041008-10; (disrupted) atp2a1<tm286/tm286> ZDB-PUB-970210-34; 15 more
- auts2a: (decreased process quality) WT + MO2-auts2a ZDB-PUB-130201-20
- awa: (occurrence) awa<tm17/tm17> ZDB-PUB-970210-19; (behavioral quality of a process) awa<tm17/tm17> ZDB-PUB-970210-19
- bag3: (disrupted) WT + MO2-bag3 ZDB-PUB-150414-8
- bch: (disrupted) bch<ti282b/ti282b> ZDB-PUB-970210-34
- borcs8: (decreased process quality) AB/TL + CRISPR1-borcs8 + CRISPR2-borcs8 + CRISPR3-borcs8 ZDB-PUB-231222-5
- brf2: (decreased process quality) AB + CRISPR1-brf2 + CRISPR2-brf2 + CRISPR3-brf2 ZDB-PUB-250415-11
- brsk2b: (increased occurrence) brsk2b<zf3706/zf3706> (TU) ZDB-PUB-220628-9
- bru: (disrupted) bru<tw212d/tw212d> ZDB-PUB-970210-34; (disrupted) bru<m148/m148> (AB) ZDB-PUB-970210-22
- buf: (decreased rate) buf<ti209/ti209> ZDB-PUB-970210-34; (decreased rate) buf<ts215/ts215> ZDB-PUB-970210-34; (decreased rate) buf<ts246/ts246> ZDB-PUB-970210-34; 2 more
- ca8: (disrupted) AB + MO3-ca8 ZDB-PUB-140513-42; (decreased process quality) AB/TU + CRISPR5-ca8 + CRISPR6-ca8 + CRISPR7-ca8 + CRISPR8-ca8 ZDB-PUB-240407-3; (disrupted) AB + MO3-ca8 + MO4-tp53 ZDB-PUB-140513-42
- cacna1ab: (decreased process quality) cacna1ab<tb204a/tb204a> ZDB-PUB-130502-20; (arrested) cacna1ab<tm154/tm154> ZDB-PUB-120412-3; (disrupted) cacna1ab<tb204a/tb204a> ZDB-PUB-970210-34; 3 more
- cacnb1: (arrested) cacnb1<ts25/ts25> ZDB-PUB-970210-34
- cacng2a: (decreased process quality) AB + MO1-cacng2a ZDB-PUB-150717-9
- cacng2b: (decreased process quality) AB + MO1-cacng2b ZDB-PUB-150717-9
- camk2a: (decreased process quality) WT + MO3-camk2a ZDB-PUB-140723-10
- carm1: (decreased process quality) WT + MO1-carm1 ZDB-PUB-141114-3
- ccdc78: (disrupted) AB + MO1-ccdc78 ZDB-PUB-120724-21
- ccdc80l1 (coiled-coil domain containing 80 like 1): (disrupted) WT + MO2-ccdc80l1 ZDB-PUB-120306-12; (disrupted) WT + MO1-ccdc80l1 ZDB-PUB-120306-12
- ccsapb: (disrupted) AB + MO1-ccsapb + MO4-tp53 ZDB-PUB-120412-14
- cct5: (decreased rate) cct5<tf212b/tf212b> ZDB-PUB-970210-34
- chata: (decreased process quality) chata<tf247/+>; chata<tk64/+> (AB) ZDB-PUB-181127-23; (disrupted) chata<tf247/tf247> ZDB-PUB-970210-34; (decreased occurrence) WT + MO2-chata ZDB-PUB-150908-8; 1 more
- chchd10: (disrupted) WT + MO2-chchd10 ZDB-PUB-180110-9; (disrupted) WT + MO1-chchd10 ZDB-PUB-180110-9
- chodl: (process quality) chodl<ue105/ue105>; ml2Tg ZDB-PUB-191031-13
- chrna1: (arrested) chrna1<tk48d/tk48d> ZDB-PUB-970210-34
- chrnd: (decreased strength) chrnd<nia06/nia06> (AB/TU) ZDB-PUB-140801-1; (arrested) chrnd<ts29/ts29> ZDB-PUB-970210-34; (arrested) chrnd<tj19d/tj19d> ZDB-PUB-081217-4; 2 more
- clpb: (process quality) WT + MO2-clpb ZDB-PUB-150205-8
- col15a1b: (decreased process quality) AB/TU + MO3-col15a1b ZDB-PUB-160305-13; (decreased process quality) AB/TU + MO2-col15a1b ZDB-PUB-160305-13
- col6a1: (decreased process quality) WT + MO1-col6a1 ZDB-PUB-220108-3; (disrupted) WT + MO1-col6a1 ZDB-PUB-140524-7
- col6a2: (disrupted) WT + MO1-col6a2 ZDB-PUB-150913-3
- col6a4a: (disrupted) WT + MO1-col6a4a ZDB-PUB-150913-3
- col6a4b: (disrupted) WT + MO1-col6a4b ZDB-PUB-150913-3
- coro1a: (decreased process quality) WT + MO1-coro1a ZDB-PUB-120510-20
- cryaba (crystallin, alpha B, a): (disrupted) WT + MO1-cryaba ZDB-PUB-150414-8
- cryabb: (disrupted) WT + MO1-cryabb ZDB-PUB-150414-8
- cwf19l1: (decreased process quality) WT + MO2-cwf19l1 ZDB-PUB-141102-2; (decreased process quality) WT + MO1-cwf19l1 ZDB-PUB-141102-2
- dag1: (disrupted) dag1<cl500/cl500> ZDB-PUB-140303-7
- dbt: (disrupted) dbt<ti274/ti274> ZDB-PUB-970210-34; (disrupted) WT + MO1-dbt ZDB-PUB-111115-1; (disrupted) dbt<ti274/ti274> ZDB-PUB-111115-1
- ddc: (disrupted) AB/TU + MO1-ddc ZDB-PUB-130903-34
- depdc5: (process quality) WT + MO1-depdc5 ZDB-PUB-211109-19; (process quality) WT + MO2-depdc5 ZDB-PUB-211109-19
- desma: (disrupted) WT + MO2-desma ZDB-PUB-150414-8
- desmb: (disrupted) WT + MO3-desmb ZDB-PUB-150414-8
- dfd: (behavioral quality of a process) dfd<tj241a/tj241a> ZDB-PUB-970210-19
- dhfr: (disrupted) AB/TU + MO2-dhfr ZDB-PUB-120410-1
- dhx37 (DEAH-box helicase 37): (process quality) WT + MO1-dhx37 ZDB-PUB-130923-2; (process quality) WT + MO2-dhx37 ZDB-PUB-130923-2; (process quality) dhx37<nig1/nig1> ZDB-PUB-130923-2
- dio3b: (disrupted) WIK + MO1-dio3b ZDB-PUB-140402-2
- dmd (dystrophin): (decreased process quality) TL + MO2-dmd ZDB-PUB-150718-1; (process quality) WT + MO7-dmd ZDB-PUB-150529-2; (decreased rate) dmd<tj7/tj7> ZDB-PUB-970210-34; 3 more
- dnajb6a: (disrupted) WT + MO1-dnajb6a ZDB-PUB-150414-8
- dnajb6b: (disrupted) WT + MO1-dnajb6b ZDB-PUB-150414-8
- dnm1a: (process quality) AB + MO1-dnm1a + MO4-tp53 ZDB-PUB-230410-43; (process quality) AB + MO2-dnm1a + MO4-tp53 ZDB-PUB-230410-43
- dnm2a: (decreased process quality) AB + MO3-dnm2a ZDB-PUB-160205-3; (decreased process quality) AB + MO4-dnm2a ZDB-PUB-160205-3; (decreased functionality) AB + MO2-dnm2a ZDB-PUB-130308-23
- dpm1 (dolichyl-phosphate mannosyltransferase subunit 1, catalytic): (disrupted) AB + MO2-dpm1 ZDB-PUB-160614-13
- dpm2: (disrupted) AB + MO2-dpm2 ZDB-PUB-160614-13
- dpm3: (disrupted) AB + MO2-dpm3 ZDB-PUB-160614-13
- dus: (decreased rate) dus<tq250/tq250> ZDB-PUB-970210-34
- ednraa: (process quality) ednraa<tj262/tj262> (AB) ZDB-PUB-190301-5
- emilin1a: (process quality) AB + MO1-emilin1a ZDB-PUB-200125-12
- epb41l3a: (delayed) AB/TU + MO1-epb41l3a ZDB-PUB-181005-8
- erbb4a: (process quality) WT + MO3-erbb4a ZDB-PUB-181127-40; (process quality) erbb4a<ubs35/ubs35> ZDB-PUB-181127-40; (decreased process quality) WT + MO3-erbb4a ZDB-PUB-181127-40; 1 more
- esr2a (estrogen receptor 2a): (disrupted) WT + MO2-esr2a ZDB-PUB-110110-11; (disrupted) WT + MO2-esr2a + MO4-tp53 ZDB-PUB-110110-11
- exp: (disrupted) exp<tu12/tu12> ZDB-PUB-970210-34
- f11r.1: (decreased rate) jam<tr254a/tr254a> ZDB-PUB-970210-34
- fapz: (decreased rate) fapz<ta218/ta218> ZDB-PUB-970210-34; (decreased rate) fapz<tc222/tc222> ZDB-PUB-970210-34
- fastkd2: (disrupted) AB + MO1-fastkd2 ZDB-PUB-200118-10
- fbxo32: (disrupted) WT + MO3-fbxo32 ZDB-PUB-160204-3
- fhl1a: (disrupted) WT + MO3-fhl1a ZDB-PUB-150414-8
- fhl1b: (disrupted) WT + MO1-fhl1b ZDB-PUB-150414-8
- fkrp: (decreased occurrence) fkrp<uab203/uab203> (AB) ZDB-PUB-180921-12; (decreased occurrence) AB + MO3-fkrp ZDB-PUB-190809-1
- flnca: (disrupted) WT + MO2-flnca ZDB-PUB-150414-8
- flncb: (disrupted) WT + MO4-flncb ZDB-PUB-150414-8
- foxn4: (disrupted) foxn4<s644/s644> ZDB-PUB-080326-29
- fub: (arrested) fub<ta51b/ta51b> ZDB-PUB-970210-34; (arrested) fub<tu44a/tu44a> ZDB-PUB-970210-34
- fus: (disrupted) fus<sa15506/sa15506> ZDB-PUB-200508-10; (process quality) WT + MO1-fus ZDB-PUB-130710-11; (decreased process quality) ml2Tg + MO1-fus ZDB-PUB-170331-2
- gabra3 (gamma-aminobutyric acid type A receptor subunit alpha3): (increased magnitude) gabra3<umz501/umz501> ZDB-PUB-220203-3
- gars1: (disrupted) gars1<s266/s266> ZDB-PUB-160325-7
- gba2: (decreased process quality) WT + MO1-gba2 ZDB-PUB-130131-7
- gdpd3a: (decreased process quality) WT + MO1-gdpd3a ZDB-PUB-120510-20
- gdpd5a: (arrested) WT + MO1-gdpd5a ZDB-PUB-171206-2
- gja2: (disrupted) gja2<mi264/mi264> ZDB-PUB-111122-6; (disrupted) WT + MO1-gja2 ZDB-PUB-111122-6
- gja5b: (process quality) gja5b<t1/t1> ZDB-PUB-130611-18
- glra1: (process quality) WT + MO4-glra1 ZDB-PUB-130923-2; (disrupted) glra1<udm105/udm105> ZDB-PUB-190507-20
- glra3 (glycine receptor, alpha 3): (process quality) WT + MO1-glra3 ZDB-PUB-130923-2
- glra4a: (process quality) WT + MO2-glra4a ZDB-PUB-130923-2; (disrupted) WT + MO3-glra4a ZDB-PUB-180223-17
- glrbb: (disrupted) glrbb<tf242/tf242> ZDB-PUB-970210-34; (process quality) WT + MO3-glrbb ZDB-PUB-130923-2; (disrupted) glrbb<tp221/tp221> ZDB-PUB-970210-34; 7 more
- gmds: (decreased process quality) gmds<nfl2/nfl2> (AB) ZDB-PUB-210818-1; (decreased process quality) AB + MO2-gmds ZDB-PUB-210818-1
- golga2: (disrupted) AB + MO2-golga2 ZDB-PUB-160109-10; (disrupted) AB + MO1-golga2 ZDB-PUB-160109-10
- grna: (decreased process quality) ml2Tg + MO4-grna ZDB-PUB-170331-2
- hat: (arrested) hat<te313/te313> ZDB-PUB-970210-34
- hel: (arrested) hel<tg287/tg287> ZDB-PUB-970210-34
- hem: (decreased rate) hem<tt227b/tt227b> ZDB-PUB-970210-34; (decreased rate) hem<tt286b/tt286b> ZDB-PUB-970210-34
- her: (decreased rate) her<ts299c/ts299c> ZDB-PUB-970210-34
- hirip3: (decreased process quality) WT + MO1-hirip3 ZDB-PUB-120510-20
- hsp90aa1.1: (arrested) hsp90aa1.1<tm201/tm201> ZDB-PUB-970210-34; (arrested) hsp90aa1.1<tu44c/tu44c> ZDB-PUB-970210-34
- ino80e (INO80 complex subunit E): (decreased process quality) WT + MO1-ino80e ZDB-PUB-120510-20
- insm1a: (decreased process quality) ml2Tg + CRISPR1-insm1a ZDB-PUB-170913-4
- itgb1b: (disrupted) itgb1b<mi371/mi371>; y1Tg ZDB-PUB-180829-4
- kars1 (lysyl-tRNA synthetase 1): (arrested) kars1<omf1/omf1> (NHGRI-1) ZDB-PUB-210629-14
- kcnj10a: (disrupted) TL + MO1-kcnj10a ZDB-PUB-130402-14
- kctd13 (potassium channel tetramerization domain containing 13): (decreased process quality) WT + MO2-kctd13 ZDB-PUB-120510-20
- kif22: (decreased process quality) WT + MO1-kif22 ZDB-PUB-120510-20
- klc4: (increased process quality) klc4<uw314/uw314> (AB) ZDB-PUB-221018-32
- klhl41a: (disrupted) WT + MO2-klhl41a ZDB-PUB-140108-11
- klhl41b: (disrupted) WT + MO2-klhl41b ZDB-PUB-140108-11
- kon: (decreased occurrence) kon<tc230/tc230> ZDB-PUB-970210-9
- lama2 (laminin subunit alpha 2): (disrupted) lama2<cl501/cl501> ZDB-PUB-170228-1; (decreased rate) lama2<tk209/tk209> ZDB-PUB-970210-34; (decreased rate) lama2<teg15a/teg15a> ZDB-PUB-970210-34; 1 more
- lamb2: (decreased rate) lamb2<tm272a/tm272a> ZDB-PUB-970210-34; (decreased rate) lamb2<tz212/tz212> ZDB-PUB-970210-34; (decreased rate) lamb2<te234/te234> ZDB-PUB-970210-34
- ldb3a: (disrupted) WT + MO1-ldb3a ZDB-PUB-150414-8
- lman2la: (disrupted) lman2la<hi472Tg/hi472Tg> ZDB-PUB-040708-1
- lmod3: (disrupted) AB + MO1-lmod3 + MO2-lmod3 ZDB-PUB-140925-3
- lpin1a: (decreased occurrence) AB + MO2-lpin1a ZDB-PUB-210120-2
- mah: (decreased rate) mah<tm127b/tm127b> ZDB-PUB-970210-34
- mapk3: (decreased process quality) WT + MO5-mapk3 ZDB-PUB-120510-20
- maza: (decreased process quality) WT + MO1-maza ZDB-PUB-120510-20
- mecp2: (disrupted) WT + MO3-mecp2 ZDB-PUB-170404-4; (decreased process quality) mecp2<fh232/fh232> (AB) ZDB-PUB-130805-26; (disrupted) WT + MO4-mecp2 ZDB-PUB-170404-4
- med12: (disrupted) med12<m807/m807> ZDB-PUB-990416-2
- mgat1b: (decreased process quality) mgat1b<ecu300/ecu300> (AB) ZDB-PUB-231125-2
- mkxa: (disrupted) AB + MO1-mkxa + MO4-tp53 ZDB-PUB-140513-4
- mrpl24: (disrupted) AB + MO2-mrpl24 ZDB-PUB-200429-17
- mtm1: (disrupted) WT + MO1-mtm1 ZDB-PUB-090217-12
- mtmr12 (myotubularin related protein 12): (disrupted) AB + MO2-mtmr12 ZDB-PUB-130710-122
- mur: (behavioral quality of a process) mur<th257/th257> ZDB-PUB-970210-19
- musk: (disrupted) musk<te314b/te314b> ZDB-PUB-970210-34
- mvp (major vault protein): (decreased process quality) WT + MO3-mvp ZDB-PUB-120510-20
- mybpc1 (myosin binding protein C1): (decreased process quality) WT + MO1-mybpc1 ZDB-PUB-130805-21
- myl1: (decreased process quality) WT + MO2-myl1 ZDB-PUB-180915-5; (decreased process quality) WT + MO1-myl1 ZDB-PUB-180915-5
- myo18aa: (disrupted) WT + MO1-myo18aa ZDB-PUB-140828-5
- myo18ab: (disrupted) WT + MO1-myo18ab ZDB-PUB-140828-5
- myo18b: (decreased process quality) myo18b<pc25/pc25> (TU) ZDB-PUB-170121-6; (decreased process quality) myo18b<to27c/to27c> (AB) ZDB-PUB-161124-8; (arrested) myo18b<to27c/to27c> ZDB-PUB-970210-34
- myo7aa: (disrupted) myo7aa<ty220/ty220> ZDB-PUB-970210-34
- myot: (disrupted) WT + MO1-myot ZDB-PUB-150414-8
- ndrg4: (decreased process quality) WT + MO2-ndrg4 ZDB-PUB-161203-13; (decreased process quality) WT + CRISPR1-ndrg4 ZDB-PUB-161203-13
- neb: (absent) neb<hu2849/hu2849> (AB) ZDB-PUB-120105-28; (decreased occurrence) neb<hu2849/hu2849> (AB) ZDB-PUB-120105-28
- necab2: (decreased process quality) necab2<s4301/s4301> ZDB-PUB-220802-2
- neflb: (delayed) AB + MO1-neflb + MO4-tp53 ZDB-PUB-181221-6; (decreased occurrence) WT + MO2-neflb ZDB-PUB-200521-4; (delayed) AB + MO1-neflb ZDB-PUB-181221-6
- neurog1: (disrupted) neurog1<hi1059Tg/hi1059Tg> ZDB-PUB-040708-1
- nfixa: (decreased process quality) AB + MO1-nfixa ZDB-PUB-161124-2; (decreased process quality) AB + MO1-nfixa ZDB-PUB-130403-11
- nop10: (decreased process quality) nop10<hi2578Tg/hi2578Tg> ZDB-PUB-110920-38
- nos1: (decreased occurrence) nos1<sh336/sh336> ZDB-PUB-170928-4
- nr3c1: (decreased occurrence) WT + MO2-nr3c1 ZDB-PUB-160709-6
- nr3c2: (decreased occurrence) nr3c2<ca402/ca402> ZDB-PUB-181230-3
- nrxn1a: (decreased occurrence) WT + MO1-nrxn1a + MO4-tp53 ZDB-PUB-120424-11
- nup50: (decreased process quality) AB + MO1-nup50 ZDB-PUB-230122-8
- nup88 (nucleoporin 88): (decreased occurrence) nup88<sa2206/sa2206> (AB) ZDB-PUB-181215-9; (decreased occurrence) nup88<sa2206/+> (AB) ZDB-PUB-181215-9
- pdlim7: (disrupted) WT + MO4-pdlim7 ZDB-PUB-091120-30; (disrupted) WT + MO3-pdlim7 ZDB-PUB-091120-30
- pgap3: (disrupted) AB + MO1-pgap3 + MO4-tp53 ZDB-PUB-200731-13
- phox2bb: (disrupted) nig2Tg + MO3-phox2bb ZDB-PUB-210529-12
- pigk: (absent process) pigk<tt261/tt261> ZDB-PUB-240621-12; (arrested) pigk<tt261/tt261> ZDB-PUB-970210-34; (decreased occurrence) WT + MO2-pigk ZDB-PUB-150703-15; 1 more
- pink1: (decreased occurrence) WT + MO4-pink1 ZDB-PUB-100211-26; (decreased occurrence) WT + MO1-pink1 ZDB-PUB-100211-26
- pitpnc1a: (increased occurrence) pitpnc1a<u506/u506> (AB/TL) ZDB-PUB-180809-7
- pleca: (disrupted) WT + MO1-pleca ZDB-PUB-150414-8
- plecb: (disrupted) WT + MO1-plecb ZDB-PUB-150414-8
- plod3 (procollagen-lysine, 2-oxoglutarate 5-dioxygenase 3): (disrupted) plod3<tz290/tz290> ZDB-PUB-970210-34; (disrupted) plod3<tv205a/tv205a> ZDB-PUB-970210-34; (disrupted) plod3<ts286/ts286> ZDB-PUB-970210-34
- pmm2: (decreased process quality) WT + MO2-pmm2 ZDB-PUB-120909-7
- pol: (disrupted) pol<ty124d/ty124d> ZDB-PUB-970210-34
- ppp4ca (protein phosphatase 4, catalytic subunit a): (decreased process quality) WT + MO5-ppp4ca ZDB-PUB-120510-20
- prdm12b: (increased duration) WT + MO1-prdm12b ZDB-PUB-140513-348; (increased magnitude) WT + MO1-prdm12b ZDB-PUB-140513-348; (process quality) prdm12b<um319/um319> ZDB-PUB-190301-1; 1 more
- prdm14: (decreased process quality) WT + MO1-prdm14 ZDB-PUB-121127-3; (decreased process quality) prdm14<gd1Gt/gd1Gt> ZDB-PUB-121127-3
- pyroxd1: (decreased process quality) WT + MO1-pyroxd1 + MO2-pyroxd1 ZDB-PUB-161018-3; (decreased process quality) WT + MO2-pyroxd1 ZDB-PUB-161018-3
- rapsn: (disrupted) rapsn<th26/th26> ZDB-PUB-970210-34; (disrupted) rapsn<tq265/tq265> ZDB-PUB-970210-34; (disrupted) rapsn<tm335/tm335> ZDB-PUB-970210-34
- reep1: (decreased process quality) WT + MO1-reep1 ZDB-PUB-230226-61
- rgs4 (regulator of G protein signaling 4): (decreased process quality) rgs4<kbc2/kbc2> ZDB-PUB-210629-12; (process quality) TU + MO4-rgs4 ZDB-PUB-121016-35
- rnf121: (disrupted) rnf121<mi500/mi500>; rnf121<tm342/tm342> ZDB-PUB-150219-4; (disrupted) rnf121<mi500/mi500> ZDB-PUB-150219-4; (disrupted) WT + MO1-rnf121 ZDB-PUB-150219-4; 2 more
- roc: (arrested) roc<tc239d/tc239d> ZDB-PUB-970210-34
- ruz: (decreased rate) ruz<tk258/tk258> ZDB-PUB-970210-34
- scn8aa: (decreased occurrence) WT + MO1-scn8aa ZDB-PUB-050201-2; (decreased occurrence) WT + MO6-scn8aa ZDB-PUB-070813-28; (decreased occurrence) WT + MO5-scn8aa ZDB-PUB-070813-28; 1 more
- sfpq: (arrested) sfpq<tr241/tr241> ZDB-PUB-970210-34
- shank2b: (increased occurrence) shank2b<zf3937/zf3937> (TU) ZDB-PUB-230212-31
- shank3b: (process quality) shank3b<fdu201/fdu201> (TU) ZDB-PUB-180406-5
- skib: (disrupted) skib<nk15aEt> ZDB-PUB-080218-10
- sky: (decreased rate) sky<ts254/ts254> ZDB-PUB-970210-34
- sla: (disrupted) sla<ty112/ty112> ZDB-PUB-970210-34; (disrupted) sla<tg230/tg230> ZDB-PUB-970210-34; (disrupted) sla<th239/th239> ZDB-PUB-970210-34
- slc18a2 (solute carrier family 18 member 2): (increased process quality) slc18a2<ui105/ui105> ZDB-PUB-220106-8
- slc1a2b: (arrested) slc1a2b<tk57/tk57> ZDB-PUB-970210-34; (disrupted) slc1a2b<tk57/tk57> ZDB-PUB-111122-26
- slc39a8 (solute carrier family 39 member 8): (decreased occurrence) slc39a8<stl583/stl583> (AB) ZDB-PUB-181012-5; (decreased duration) slc39a8<stl583/stl583> (AB) ZDB-PUB-181012-5
- slc6a9: (disrupted) slc6a9<te301/te301> ZDB-PUB-970210-34; (disrupted) slc6a9<ta229g/ta229g> ZDB-PUB-970210-34; (disrupted) slc6a9<ta51e/ta51e> ZDB-PUB-970210-34
- slp: (decreased rate) slp<tq235c/tq235c> ZDB-PUB-970210-34
- slw: (decreased rate) slw<tl225b/tl225b> ZDB-PUB-970210-34
- sml: (decreased rate) sml<tg252/tg252> ZDB-PUB-970210-34; (decreased rate) sml<tt279b/tt279b> ZDB-PUB-970210-34
- smyd1a: (disrupted) WT + MO4-smyd1a ZDB-PUB-180115-1; (disrupted) WT + CRISPR2-smyd1a ZDB-PUB-180115-1; (disrupted) WT + MO5-smyd1a ZDB-PUB-180115-1
- smyd1b: (disrupted) smyd1b<zf340/zf340> ZDB-PUB-110823-10; (decreased occurrence) smyd1b<zf340/zf340> ZDB-PUB-160614-2; (arrested) smyd1b<tm123a/tm123a> ZDB-PUB-151107-1
- snap29: (process quality) snap29<sa13359/sa13359> ZDB-PUB-190206-10
- sne: (decreased rate) sne<tt253/tt253> ZDB-PUB-970210-34
- sox6 (SRY-box transcription factor 6): (decreased process quality) AB + MO1-sox6 ZDB-PUB-161124-2
- spast: (process quality) WT + MO4-spast ZDB-PUB-180808-5; (process quality) spast<zf2203/zf2203> (TU) ZDB-PUB-180808-5; (process quality) WT + MO3-spast ZDB-PUB-180808-5
- spg11 (SPG11 vesicle trafficking associated, spatacsin): (disrupted) AB + MO3-spg11 ZDB-PUB-120718-41; (process quality) WT + MO3-spg11 ZDB-PUB-180628-15
- sqstm1: (disrupted) WT + MO4-sqstm1 ZDB-PUB-141121-2; (disrupted) WT + MO3-sqstm1 ZDB-PUB-141121-2
- stac3: (decreased process quality) stac3<mi34/mi34> ZDB-PUB-161224-22
- ste: (disrupted) ste<tf220/tf220> ZDB-PUB-970210-34
- stim2b: (increased rate of occurrence) stim2b<waw301/waw301> (AB) ZDB-PUB-200528-3
- stx1b: (decreased occurrence) AB + MO1-stx1b + MO2-stx1b ZDB-PUB-141105-10
- surf1 (SURF1 cytochrome c oxidase assembly factor): (decreased process quality) surf1<cri2/cri2> ZDB-PUB-230217-33; (decreased process quality) surf1<cri1/cri1> ZDB-PUB-230217-33
- syngap1b: (disrupted) WT + MO1-syngap1b ZDB-PUB-150418-11
- tango2: (decreased magnitude) WT + MO2-tango2 ZDB-PUB-250109-57
- tardbpb: (decreased process quality) ml2Tg + MO1-tardbpb ZDB-PUB-170331-2; (disrupted) WT + MO1-tardbpb ZDB-PUB-091215-41
- tbk1 (TANK-binding kinase 1): (decreased process quality) AB + MO1-tbk1 ZDB-PUB-250313-33
- tbx6: (decreased process quality) WT + MO1-tbx6 ZDB-PUB-120510-20
- tdo: (disrupted) tdo<tq277/tq277> ZDB-PUB-970210-32; (disrupted) tdo<tm267e/tm267e> ZDB-PUB-970210-32; (disrupted) tdo<tt245/tt245> ZDB-PUB-970210-32; 7 more
- timmdc1 (translocase of inner mitochondrial membrane domain containing 1): (decreased process quality) AB + MO1-timmdc1 ZDB-PUB-220215-18
- tlcd3ba: (decreased process quality) WT + MO1-tlcd3ba ZDB-PUB-120510-20
- tp53: (latency) tp53<ka801/ka801> (AB) ZDB-PUB-190724-8; (decreased duration) tp53<ka801/ka801> (AB) ZDB-PUB-190724-8
- tpp1: (disrupted) tpp1<sa11/sa11> ZDB-PUB-130423-4
- trip4 (thyroid hormone receptor interactor 4): (disrupted) WT + MO1-trip4 ZDB-PUB-160301-4
- trnt1: (disrupted) WT + MO1-trnt1 ZDB-PUB-151024-2
- trpm7: (arrested) trpm7<mi174/mi174> ZDB-PUB-110816-7; (absent process) trpm7<agu75/agu75> ZDB-PUB-240707-12; (arrested) WT + MO2-trpm7 ZDB-PUB-110816-7; 3 more
- tunar: (disrupted) WT + MO1-tunar + MO2-tunar + MO3-tunar ZDB-PUB-140509-3
- tur: (decreased rate) tur<th271/th271> ZDB-PUB-970210-34; (decreased rate) tur<tm158/tm158> ZDB-PUB-970210-34; (decreased rate) tur<tm292a/tm292a> ZDB-PUB-970210-34; 19 more
- uba5: (disrupted) AB + MO1-uba5 ZDB-PUB-160823-7
- ubap1: (disrupted) ml2Tg + MO2-ubap1 ZDB-PUB-190617-5; (disrupted) ml2Tg + MO3-ubap1 ZDB-PUB-190617-5
- unm_m723: (process quality) unm_m723<m723> (AB) ZDB-PUB-970210-3
- unm_ta222b: (disrupted) unm_ta222b<ta222b/ta222b> ZDB-PUB-970210-34
- unm_tb222c: (decreased rate) unm_tb222c<tb222c/tb222c> ZDB-PUB-970210-34
- unm_tc11a: (behavioral quality of a process) unm_tc11a<tc11a/tc11a> ZDB-PUB-970210-19
- unm_tc233b: (occurrence) unm_tc233b<tc233b/tc233b> ZDB-PUB-970210-19; (behavioral quality of a process) unm_tc233b<tc233b/tc233b> ZDB-PUB-970210-19
- unm_tc31: (behavioral quality of a process) unm_tc31<tc31/tc31> ZDB-PUB-970210-19
- unm_te252: (decreased rate) unm_te252<te252/te252> ZDB-PUB-970210-34
- unm_te356b: (occurrence) unm_te356b<te356b/te356b> ZDB-PUB-970210-19; (behavioral quality of a process) unm_te356b<te356b/te356b> ZDB-PUB-970210-19
- unm_tf228: (disrupted) unm_tf228<tf228/tf228> ZDB-PUB-970210-34
- unm_tg248c: (decreased rate) unm_tg248c<tg248c/tg248c> ZDB-PUB-970210-34
- unm_tj20a: (occurrence) unm_tj20a<tj20a/tj20a> ZDB-PUB-970210-19; (behavioral quality of a process) unm_tj20a<tj20a/tj20a> ZDB-PUB-970210-19
- unm_tj20c: (occurrence) unm_tj20c<tj20c/tj20c> ZDB-PUB-970210-19; (behavioral quality of a process) unm_tj20c<tj20c/tj20c> ZDB-PUB-970210-19
- unm_tj254: (decreased rate) unm_tj254<tj254/tj254> ZDB-PUB-970210-34
- unm_tk34b: (arrested) unm_tk34b<tk34b/tk34b> ZDB-PUB-970210-34
- unm_tl43f: (occurrence) unm_tl43f<tl43f/tl43f> ZDB-PUB-970210-19; (behavioral quality of a process) unm_tl43f<tl43f/tl43f> ZDB-PUB-970210-19
- unm_tm271b: (decreased rate) unm_tm271b<tm271b/tm271b> ZDB-PUB-970210-34
- unm_tm81: (behavioral quality of a process) unm_tm81<tm81/tm81> ZDB-PUB-970210-19
- unm_to15d: (behavioral quality of a process) unm_to15d<to15d/to15d> ZDB-PUB-970210-19; (occurrence) unm_to15d<to15d/to15d> ZDB-PUB-970210-19
- unm_tp94g: (disrupted) unm_tp94g<tp94g/tp94g> ZDB-PUB-970210-34
- unm_tt227d: (behavioral quality of a process) unm_tt227d<tt227d/tt227d> ZDB-PUB-970210-19
- unm_tt254b: (decreased rate) unm_tt254b<tt254b/tt254b> ZDB-PUB-970210-34
- unm_tu13: (behavioral quality of a process) unm_tu13<tu13/tu13> ZDB-PUB-970210-19; (occurrence) unm_tu13<tu13/tu13> ZDB-PUB-970210-19
- unm_tu238: (decreased rate) unm_tu238<tu238/tu238> ZDB-PUB-970210-34
- unm_tu254: (decreased rate) unm_tu254<tu254/tu254> ZDB-PUB-970210-34
- unm_tw17a: (occurrence) unm_tw17a<tw17a/tw17a> ZDB-PUB-970210-19; (behavioral quality of a process) unm_tw17a<tw17a/tw17a> ZDB-PUB-970210-19
- unm_tw3a: (arrested) unm_tw3a<tw3a/tw3a> ZDB-PUB-970210-19
- unm_ty19a: (occurrence) unm_ty19a<ty19a/ty19a> ZDB-PUB-970210-19; (behavioral quality of a process) unm_ty19a<ty19a/ty19a> ZDB-PUB-970210-19
- usp48: (decreased process quality) AB + CRISPR1-usp48 ZDB-PUB-210602-5
- vapb: (decreased process quality) WT + MO1-vapb ZDB-PUB-130312-29
- vcp: (decreased occurrence) WT + MO4-vcp ZDB-PUB-180717-4; (disrupted) WT + MO3-vcp ZDB-PUB-150414-8
- washc4: (decreased occurrence) WT + MO1-washc4 ZDB-PUB-180717-4
- way: (decreased rate) way<ta85c/ta85c> ZDB-PUB-970210-34; (decreased rate) way<ta51x/ta51x> ZDB-PUB-970210-34
- wfs1b (Wolfram syndrome 1b (wolframin)): (decreased process quality) wfs1b<sa16422/sa16422> (AB) ZDB-PUB-211019-4
- wir: (arrested) wir<ty44a/ty44a> ZDB-PUB-970210-34; (arrested) wir<tm15d/tm15d> ZDB-PUB-970210-34
- ypel3: (decreased process quality) WT + MO1-ypel3 ZDB-PUB-120510-20
- yug: (behavioral quality of a process) yug<tc1/tc1> ZDB-PUB-970210-19
- zbtb42: (decreased process quality) WT + MO1-zbtb42 ZDB-PUB-140728-23
- zc4h2: (decreased process quality) WT + MO2-zc4h2 ZDB-PUB-190618-4
- zfyve26: (disrupted) AB + MO2-zfyve26 ZDB-PUB-120718-41; (disrupted) AB + MO1-zfyve26 ZDB-PUB-120718-41
- zgc:100846: (decreased process quality) TU + MO4-zgc:100846 ZDB-PUB-180310-13; (disrupted) AB + MO2-zgc:100846 ZDB-PUB-130708-33; (disrupted) AB + MO1-zgc:100846 ZDB-PUB-130708-33; 2 more
- zgc:112052: (process quality) AB + MO1-zgc:112052 ZDB-PUB-210112-5

Identifier: GO:0001966
Synonyms: taxis in response to touch stimulus
Parent terms: is a behavior
